Gene set: PMC5285348 F5
Species: Homo sapiens
Database: Enrichr library PFOCR Pathways 2023
Study: PMC5285348
Set type: genes read from a pathway figure of a published paper
Resource: https://pfocr.wikipathways.org/

Genes (10):
FZD1, FZD2, FZD3, FZD4, FZD5, MYD88, TLR4, TNF, WNT3, WNT6
